translesion synthesis
Escherichia coli K-12, Gene Ontology annotations

The replication of damaged DNA by synthesis across a lesion in the template strand; a specialized DNA polymerase or replication complex inserts a defined nucleotide across from the lesion which allows DNA synthesis to continue beyond the lesion. This process can be mutagenic depending on the damaged nucleotide and the inserted nucleotide.

Identifier: GO:0019985
Synonyms: bypass DNA synthesis
Parent terms: is a DNA damage tolerance; is a DNA synthesis involved in DNA replication
Child terms with annotated genes: error-prone translesion synthesis (3); error-free translesion synthesis (2)
Aspect: biological process
Evidence codes: IDA direct assay

Genes annotated directly (3):
- recA (DNA recombination/repair protein RecA): involved in, IDA PMID:19606142
- umuC (DNA polymerase V catalytic protein): involved in, IDA PMID:10430871; IDA PMID:10542196; IDA PMID:19606142
- umuD (DNA polymerase V protein UmuD): involved in, IDA PMID:10430871; IDA PMID:10542196

Complexes and other annotated entities (1):
- DNA polymerase V mutasome complex: involved in, IDA PMID:19606142

Further genes annotated to more specific terms (3):
- dinB (DNA polymerase IV)
- dnaN (beta sliding clamp)
- apaG (DUF525 domain-containing protein ApaG)
